Human rhinovirus A32 2C
Homo sapiens, Enrichr library Virus-Host PPI P-HIPSTer 2020

Set type: human proteins that interact, or are predicted to interact, with a virus or viral protein
Resource: http://phipster.org/

Genes (33):
APP ATAD3A ATM BRCA1 FN1 GRB2 KATNAL1 PAICS PSMC1 PSMC2 PSMC4 RAD23B RB1 RBL1 RBL2 SFN SRC STAT1 STAT3 TAP2 TERF1 TERF2 TK1 UBC UBD
VCP YME1L1 YWHAB YWHAE YWHAG YWHAH YWHAQ YWHAZ
